Pathway: Lissencephaly gene (LIS1) in neuronal migration and development
Species: Rattus norvegicus
Database: NCI-Nature Pathway Interaction Database, Enrichment Map gene sets
Note: members projected from human orthologs

Genes (26):
Dcx Dync1h1 Csnk2a1 Rac1 Ywhae Cdk5 Map1b Lrp8 Lrpap1 Ndel1 Dab1 Abl1 Nudc Pla2g7 Ppp2r5d Pafah1b2 Iqgap1 Katna1 Rhoa Cdk5r1 Cdk5r2 Dynlt1 Pafah1b1 Pafah1b3 Reln
Vldlr
